Organism: Homo sapiens
Source: Gene Ontology annotations
Aspect: molecular function
Evidence codes: IDA direct assay; NAS non-traceable author statement

Genes annotated directly (3):
- CAMK2G (calcium/calmodulin dependent protein kinase II gamma): enables, NAS PMID:9060999
- PPP3CC (protein phosphatase 3 catalytic subunit gamma): enables, IDA PMID:26429887
- PPP3R1 (protein phosphatase 3 regulatory subunit B, alpha): enables, NAS PMID:2558868

Further genes annotated to more specific terms (4):
- PPP3CB (protein phosphatase 3 catalytic subunit beta)
- PPM1A (protein phosphatase, Mg2+/Mn2+ dependent 1A)
- PPM1F (protein phosphatase, Mg2+/Mn2+ dependent 1F)
- PPP3CA (protein phosphatase 3 catalytic subunit alpha)

GO term: calcium-dependent protein serine/threonine phosphatase activity
Catalysis of the reactions: protein serine phosphate + H2O = protein serine + phosphate; and protein threonine phosphate + H2O = protein threonine + phosphate. These reactions require the presence of calcium ions.
Identifier: GO:0004723
Synonyms: calcium-dependent protein serine/threonine phosphatase, intrinsic catalyst activity
Parent terms: is a protein serine/threonine phosphatase activity
Child terms with annotated genes: calmodulin-dependent protein phosphatase activity (5)
